Organism: Caenorhabditis elegans
Source: WormEnrichr library Coexpression Predicted GO Biological Process 2018
Set type: genes predicted for the term from their co-expression with genes already linked to it

Genes (200):
twk-43, rbf-1, gpc-1, ras-1, twk-7, eat-4, ckr-2, twk-17, sod-4, kin-2, lgc-30, gbb-1, K09E9.4, tyra-3, gbb-2, cdka-1, kin-1, glc-4, rgs-3, slo-1, saeg-1, gnrr-4, atat-2, ncx-4, gpa-3,
nlp-1, egl-19, dop-3, trp-1, cal-2, flp-16, skr-3, klu-2, pde-4, rnp-9, pdfr-1, nlp-14, ubc-17, efn-2, unc-14, sad-1, nphp-4, ric-3, C38C3.4, cal-4, clip-1, rgs-1, cdkl-1, aat-5, syd-1,
ckk-1, casy-1, tpa-1, abts-3, sms-3, flp-22, coq-3, unc-103, nlp-2, dlk-1, gar-2, trp-2, stn-1, C01C4.3, cpna-5, cal-8, avr-14, unc-43, vamp-8, glc-3, marc-5, F55C10.5, pde-1, sbt-1, odr-2,
unc-17, gpa-7, F44A2.5, npr-27, unc-49, dop-1, ins-17, ipp-5, flp-18, M03C11.1, ptl-1, mec-2, madd-4, rab-3, tag-180, egl-2, trk-1, gar-3, ins-1, snt-5, frm-3, F10E7.9, pag-3, lgc-46, unc-41,
lgc-57, pde-3, unc-7, cex-1, dlc-3, aex-6, unc-96, sem-4, ser-4, nac-3, flp-9, acy-1, dop-2, lgc-55, mgl-3, flp-1, flp-20, dyc-1, dlc-2, feh-1, lite-1, sulp-1, plc-1, klu-1, tom-1,
qui-1, kcnl-2, acr-19, rga-6, pkc-1, unc-36, pxl-1, snf-11, daf-38, ncs-1, fbxl-1, ser-7, daf-5, lev-1, nlp-7, kin-29, cab-1, unc-2, cha-1, nca-2, unc-47, tbc-8, amt-3, unc-9, camt-1,
mod-5, rab-37, sup-12, cex-2, snt-7, F21D12.3, unc-64, pbo-5, cal-1, npr-3, F13D11.3, cka-2, sng-1, rab-19, bug-1, crh-1, snt-4, dop-5, nhr-3, jnk-1, ptb-1, sol-1, cdk-14, unc-58, mef-2,
lgc-39, svh-5, cpx-1, snt-3, W05B10.4, ceh-24, flp-7, gpa-2, flp-11, ccb-1, gpa-14, gpcp-1, rcan-1, unc-10, snn-1, jph-1, egl-47, olrn-1, ins-18, flp-21, F54C9.7, calf-1, snt-1, cho-1, unc-13

Set: positive regulation of sequence-specific DNA binding transcription factor activity (GO:0051091)
